Organism: Homo sapiens
Source: Harmonizome dataset DisGeNET Gene-Disease Associations
Set type: disease
Association: gene-disease associations curated from genetic association studies
Measurement: genetic association by data aggregation from genome-wide association and other genetic association studies

Genes (15):
VEGFB, MICA, CD14, MTHFR, DCLRE1C, MBL2, CD40, PMAIP1, SULT2A1, TNFAIP3, CCR5, HSPD1, ZAP70, LRP1, IFNL4

Gene set: Genital Ulcers
Link: https://www.disgenet.org/browser/0/1/0/C0151281
